regulation of protein localization to phagocytic vesicle
Dictyostelium discoideum, Gene Ontology annotations

Any process that modulates the frequency, rate or extent of protein localization to phagocytic vesicle.

Identifier: GO:1905169
Synonyms: regulation of protein localisation in phagocytic vesicle; regulation of protein localisation to phagocytic vesicle; regulation of protein localisation to phagosome; regulation of protein localization in phagocytic vesicle; regulation of protein recruitment to phagosome
Parent terms: is a regulation of protein localization
Regulates: regulates protein localization to phagocytic vesicle
Aspect: biological process
Evidence codes: IMP mutant phenotype

Genes annotated directly (2):
- rasB (Ras GTPase): acts upstream of or within, IMP (has input forG) PMID:27821733
- rasG (Ras GTPase): acts upstream of or within, IMP PMID:27821733
